Organism: Mus musculus
Source: MSigDB 2026.2.Mm, Mammalian Phenotype Ontology

Members (10):
Brinp1, Camk2a, Cyp19a1, Hgsnat, Htr2c, Ldlr, Lrrc7, Nfix, Reln, Trim47

Gene set: MP_ABNORMAL_SHORT_TERM_SPATIAL_REFERENCE_MEMORY
anomaly in the short-term memory for spatial location information that is established during the first few minutes after training or an encounter at that location
Exact source: MP:0008431
